LIMD1 (Homo sapiens): relations recorded in MSigDB transcription factor motif sets

LIMD1 has its expression controlled by ELK1; GABPA; GABPB2; SPI1; TCF3.